GO term: homocysteine metabolic process
Species: Sus scrofa
Database: Gene Ontology annotations
Description: The chemical reactions and pathways involving homocysteine, the amino acid alpha-amino-gamma-mercaptobutanoic acid. Homocysteine is an important intermediate in the metabolic reactions of its S-methyl derivative, methionine.
Identifier: GO:0050667
Synonyms: Hcy metabolic process; Hcy metabolism; homocysteine metabolism
Parent terms: is a sulfur amino acid metabolic process; is a non-proteinogenic amino acid metabolic process
Child terms with annotated genes: transsulfuration (1); L-methionine cycle (6); L-homocysteine catabolic process (3)
Aspect: biological process
Evidence codes: IBA biological aspect of ancestor; IEA electronic annotation; ISS sequence or structural similarity

Genes annotated directly (2):
- DPEP1 (dipeptidase 1): involved in, IEA; ISS
- MTRR (5-methyltetrahydrofolate-homocysteine methyltransferase reductase): involved in, IBA; IEA

Genes annotated directly: involved in, IEA (6):
- BPHL (biphenyl hydrolase like)
- CBS (cystathionine beta-synthase)
- MARS1 (methionyl-tRNA synthetase 1)
- MMUT (methylmalonyl-CoA mutase)
- MTHFR (methylenetetrahydrofolate reductase)
- NOX4 (NADPH oxidase 4)

Further genes annotated to more specific terms (8):
- ADI1 (acireductone dioxygenase 1)
- AHCY (adenosylhomocysteinase)
- APIP (APAF1 interacting protein)
- BLMH (bleomycin hydrolase)
- CTH (cystathionine gamma-lyase)
- ENOPH1 (enolase-phosphatase 1)
- MRI1 (methylthioribose-1-phosphate isomerase 1)
- MTAP (methylthioadenosine phosphorylase)
